cell cortex of non-growing cell tip
Nakaseomyces glabratus CBS 138, Gene Ontology annotations

The region directly beneath the plasma membrane at the cell tip at which no growth takes place.

Identifier: GO:0140472
Parent terms: is a cell cortex of cell tip; part of non-growing cell tip
Aspect: cellular component
Evidence codes: IEA electronic annotation

Genes annotated directly (3):
- CAGL0H10516g: located in, IEA
- GLC7 (type 1 serine/threonine-protein phosphatase catalytic subunit GLC7): located in, IEA
- ROM2 (Rho family guanine nucleotide exchange factor ROM2): located in, IEA
